1,3-Di-o-tolylguanidine
Homo sapiens, DSigDB

Evidence: PubChem bioassay activity

Targets (5):
- BCL2L1 (BCL2 like 1)
- TSHR (thyroid stimulating hormone receptor): Potency 15.8489 uM
- PABPC1 (poly(A) binding protein cytoplasmic 1): IC50_Mean 19.8 uM
- MCL1 (MCL1 apoptosis regulator, BCL2 family member)
- TDP1 (tyrosyl-DNA phosphodiesterase 1): Potency 26.6086 uM
